Bcl3-Bcl10 complex
Xenopus tropicalis, Gene Ontology annotations

A protein complex containing Bcl3 and Bcl10, which forms when Akt1 is activated by TNF-alpha to phosphorylate Bcl10; the Bcl3-Bcl10 complex is translocated to the nucleus.

Identifier: GO:0032996
Parent terms: is a intracellular protein-containing complex
Aspect: cellular component
Evidence codes: IBA biological aspect of ancestor

Genes annotated directly (1):
- LOC100498424 (serine/threonine-protein phosphatase 6 regulatory ankyrin repeat subunit B): part of, IBA
